abnormality of skeletal morphology
Homo sapiens, Harmonizome dataset HPO Gene-Disease Associations

An abnormality of the form, structure, or size of the skeletal system. (Human Phenotype Ontology, HP_0011842)

Link: http://compbio.charite.de/hpoweb/showterm?id=HP:0011842
Set type: phenotype
Association: gene-phenotype associations by mapping disease genes to disease phenotypes
Measurement: association by data aggregation

Genes (1651):
NPHP3, ALDH3A2, PDE11A, IGF1R, LAMP2, MAP2K2, SLC5A5, EIF2AK3, NOD2, IRX5, SKIC3, MPL, SIX6, CRPPA, ITGB4, PNP, OPHN1, AMER1, CCND2, HBB, FANCE, SOS1, IL6, HPGD, IL10,
LAMA3, PRRX1, RAPSN, BBS9, DGUOK, SLX4, SBF2, TFAP2A, FLNC, VARS2, RAB40AL, MEFV, TECPR2, NCF4, CAVIN1, PIK3CA, AGL, UBR1, TREX1, TAFAZZIN, TUBGCP6, SPECC1L, ALG1, BBS2, CDON,
IL23R, DLD, POU1F1, B9D1, KRAS, MASP1, SMS, TTC21B, ABCG8, GPC6, CCDC8, GDAP1, SEC23A, SEPSECS, PSMC3IP, PIGL, PIK3R1, ABCD3, TRAPPC9, IL2RA, WNT3, PSTPIP1, GJB1, PLS3, STK11,
AKT3, ADGRG1, STT3A, DSP, LRRC8A, TGFB2, EIF2B2, PNKP, HOXB1, TGFBR1, BMP15, DOCK8, MTRFR, IMPDH1, LRSAM1, TNXB, PDGFRB, RNASEH2A, TGM1, NOTCH2, KIF7, IL2RB, ORC6, TAPBP, SLC40A1,
TFG, ERCC8, HLA-DPB1, HPRT1, MEGF10, SETX, NDUFS3, FANCG, LIFR, KIF5A, SDHAF1, SMARCA4, NDUFAF5, MPST, IDUA, MYBPC1, CYP26B1, EFTUD2, ANO5, KCNJ13, ERCC3, TBXAS1, SPRY4, DLX5, PAX1,
SIX3, ERCC5, ZC4H2, PANK2, ANK1, SLC26A2, HSPB8, UBE3A, GLRA1, NME8, FOXG1, MKS1, NTNG1, CASR, BLNK, SPG11, TCTN3, TBC1D20, ACVR1, TSEN54, PITX1, COX4I2, SLC35A3, SH3BP2, NEU1,
COL6A2, VPS53, DNM2, FHL1, NDE1, IL2RG, INPPL1, ALOXE3, SMARCAL1, FOXC1, BANF1, HMBS, OSTM1, NSD1, TTC8, SLC35C1, CYP19A1, HGD, SOX18, HCFC1, RASA1, VTI1A, PAK3, RET, EDN3,
CRX, SAMHD1, FANCF, NDUFAF2, PUS1, MLX, GNAS-AS1, PCYT1A, TBC1D24, ZIC3, ITGA8, HBA1, GDF3, SLC2A1, MPC1, FBLN1, MEGF8, TBX6, ZEB2, B4GALT7, SLC12A1, HSD3B7, EDNRB, CHAT, CRLF1,
FGF20, COX15, RAB39B, TGFBR2, IDH2, MT-ND1, TCOF1, KCNQ1OT1, ATIC, NRXN1, HYDIN, PRG4, PTF1A, AKR1D1, MGP, ADSL, CTSC, KIF1A, IGHM, PTPN2, STRA6, CDKL5, IQCB1, SFTPA2, MAPK1,
RUNX2, RAG1, MT-CO3, GATA2, CCN2, RPL11, RNF135, BBS1, WNT10A, MMP2, RPL35A, TBX3, CCT5, CEP63, AIFM1, ZIC2, DYRK1A, MT-TH, CCBE1, COL9A2, TOR1A, CEP152, NIN, PDSS1, CLIC2,
SPG7, TPM2, UBE3B, PEX10, RPL5, SPTLC1, FBN1, ACADS, UBB, SLC25A19, RPS10, NIPBL, CCDC40, INS, MAGEL2, AGT, RAD51C, LETM1, CPAP, KIF2A, EDN1, DLL3, KDM5C, SMARCA2, AIPL1,
HS6ST1, CES1, SH3PXD2B, DMPK, EIF2B3, VPS13B, ZNF592, IGLL1, GUCY2D, DAG1, DNAL1, ADAMTS2, DDX11, LHX4, ABCD4, FEZF1, TF, PIGT, THRA, TAT, PDGFRA, SFTPC, HJV, DYNC2I1, NLRP1,
LTBP3, PRX, COL27A1, COL17A1, TUFM, ARX, CR2, GABRD, HEXB, COL9A3, HGSNAT, ERCC6L2, ESCO2, CRKL, FTSJ1, REN, ATPAF2, AMMECR1, LMNB2, PALB2, FGF9, ADCY6, TINF2, WDR81, ITGA7,
KRT14, SEM1, TLR4, FGF14, ERCC6, IGF1, ERLIN2, CYFIP1, BSCL2, COL11A1, CPLANE1, SLC6A5, IFITM5, PCCA, TRIM32, TRIM37, HLA-DRB1, CCDC39, DNAAF5, DNAI2, KCNJ8, NR5A1, RNASEH2B, RBPJ, GRM1,
MOGS, GFM1, ALS2, GPHN, TMEM231, VRK1, PGM3, DLAT, KRT9, WNT7A, KIF11, JAM3, PRDM5, CHST14, MVK, GLI3, ZMPSTE24, MID1, TRPV4, COL9A1, HTRA1, AGA, COL1A2, UMOD, FOXRED1,
HRAS, NBN, NME1, SERPINF1, GK, RBBP8, CHRND, TGFA, CHL1, PAX8, NDUFB3, AR, PTEN, PEPD, RETREG1, GATA3, MCPH1, ANOS1, CD19, ATRIP, SGCA, COLQ, ALDH18A1, CYP7B1, DNAAF1,
SPATA7, LARS2, QARS, FGB, ETFDH, IDS, SERPINH1, CHRNA1, CHRNB1, TSC1, F10, KRT16, VPS33B, LAMC2, SMAD3, PROP1, CBS, MMP1, DRC2, SLC5A7, ATL1, CFL2, NBAS, NR4A3, DOCK6,
DDHD1, OCA2, CHSY1, WNT1, NELFA, MSH2, MYH14, PITX2, KLHL41, CHRNA7, SCN9A, CYP27A1, LDLRAP1, SCN4A, SIM1, AGPAT2, SMC1A, BHLHA9, DYM, BCR, SIL1, TRPV3, ZFYVE26, CTLA4, NOTCH1,
DNA2, ASAH1, ZNF335, TUBB2B, HERC2, GLE1, NMNAT1, CBL, CHN1, D2HGDH, EPCAM, IL1RN, NF2, NDP, MATN3, AGTR1, BTK, SLURP1, MIPOL1, ELOVL4, BMP1, POMT2, GATA5, RPL15, UBE2A,
TCAP, FLVCR2, NALCN, RAD50, RPS7, MTFMT, FLNB, TCTN2, FGF10, STX16, MEF2C, MT-TF, NT5E, SEMA3A, FH, LYST, MTAP, MOCS2, DHODH, GALNS, GTF2IRD1, LIAS, LIG4, ATP10A, PRDM16,
PPIB, ACTA1, BLM, SLC33A1, CEP164, FANCD2, ALOX12B, PKHD1, TRAF6, MSX1, ERBB3, CA2, BTRC, TNFSF11, CPOX, TBL2, F13A1, EIF2B4, SLC6A8, DUOX2, EMG1, NDUFS6, ACADSB, GATA4, MLH1,
AP3B1, EXOSC3, TNFRSF11A, PSMB8, GPX4, MT-TW, ERF, SPAST, MLC1, AHI1, PRKCD, BUB1, ALG3, IDH1, SMOC1, KRT1, GP1BB, EBP, TPI1, ATP7B, MAN1B1, FANCM, SCARB2, CDT1, FANCI,
FANCB, PSAP, B9D2, SLC29A3, GBA1, DPM1, WNT3A, CYBB, NIPA1, GJB6, LMX1B, IGF2, KANSL1, POMT1, KIF1B, EIF2B5, TUBB4A, CLIP2, GNA11, ENPP1, GATA1, CEP135, NCF1, ADK, SEPTIN9,
PNPO, BDNF, WAS, TPM3, COX7B, FBLN5, MT-TQ, ABAT, GLB1, COG4, SLC25A22, POC1A, RD3, EPHX1, ALMS1, FREM2, SLC34A1, FARS2, AMACR, ASNS, KIT, KCNJ2, POLD1, RARS2, PIK3R2,
EVC2, SLC12A3, PCCB, LBR, CLCN7, LTC4S, HYAL1, TBX4, TBX2, SLC25A1, QDPR, RPGRIP1L, GCK, NGLY1, SBF1, SHANK3, PGAP3, PTS, ACP5, COL5A1, RHBDF2, PLOD2, GALT, RIPK4, FLNA,
BRIP1, TFAP2B, ETFB, PDE6D, NDUFAF1, STIL, RPS26, DST, ODAD1, STAT3, COL5A2, ALG13, TTR, TERC, SHH, ANTXR2, SPEG, SMAD4, AP4B1, ASPNAT, DNMT3B, FBXW4, SMCHD1, CNTN4, DKK1,
NDUFS4, BIN1, SNRPN, ABHD12, ECEL1, SETBP1, KCNE5, GFAP, NPHP1, IRF6, SLC35D1, ETFA, IL12RB2, AP1S2, PIGO, BBS4, FBXL4, RTTN, RNF168, SMPD1, KCTD1, SNIP1, EDA2R, CEP126, ODAD2,
CYP21A2, CTSD, DCLRE1C, RARB, MT-CO1, KRT10, DYNC1H1, PIGN, FGF16, NGF, DKC1, CRYAB, RPS24, AKT1, POLR1D, PEX19, ASXL1, HSD17B10, TNPO3, MFN2, SHOX, TREM2, ST3GAL5, TCF12, IL12B,
COASY, HNRNPDL, DDR2, GGCX, HMGA2, EVC, MT-CO2, CAPN3, COL7A1, NSUN2, EDARADD, CDK5RAP2, HDAC8, HOXA11, FKBP14, SLC7A7, FBN2, PTCH2, BMPER, LTBP2, TMEM67, ZMYND10, GPC3, GRIP1, CILK1,
TBX5, SLC4A1, COG6, STAT4, WASHC5, PLAU, LINS1, POMGNT1, UPB1, NUBPL, STAC3, CSPP1, TCF3, NEK8, PDE8B, CEP290, NTRK1, PMP22, CNTN1, PEX1, TBX15, HLA-B, PUF60, ASPH, PEX7,
B3GLCT, OCLN, STAMBP, ZBTB24, HIC1, NSDHL, PHF6, FGF3, DRD5, IGHMBP2, PREPL, RAB23, WIPF1, OFD1, PGM1, CTNNB1, HSPD1, ACSL4, SMC3, COL6A1, NEFL, PAX2, DACT1, NDUFAF3, PEX2,
NDUFA1, MSH6, ATRX, CSF3R, ATP6V0A2, SRCAP, SOX9, INSR, EDA, KIFBP, L1CAM, BMP4, GORAB, CFAP298, TSC2, BBS10, B3GALNT2, ASPA, FAM111B, TUBA1A, EPOR, ANKRD55, NDUFA11, METTL23, SACS,
EP300, ERCC2, PAFAH1B1, MPV17, XYLT1, AP4M1, PEX14, NR2F1, PAH, SPR, MPDZ, BAAT, TMEM216, VDR, REEP2, PLCB4, HMGB3, NFKBIA, TSHB, PIEZO2, UQCC2, CCN6, COG1, PLEC, NRTN,
MCOLN1, TRPS1, GDF5, TNNT3, DNM1L, TP63, KCNJ11, FA2H, PEX12, SIX1, ADAR, NLRP3, SFTPB, DRC1, CEP57, TNFRSF13B, PEX11B, AP4S1, GCH1, KRT17, GLI2, PLOD3, GTF2I, BUB3, EIF2B1,
GNAI3, APTX, THPO, EZH2, TAP1, SALL1, WDR11, PTPN11, MAMLD1, RBM8A, NKX2-1, SMARCB1, KCNK9, BMPR1B, COL18A1, NAGA, TGFB1, ESR1, TJP2, TAP2, BUB1B, TDP1, IL7R, THRB, DHCR7,
GAN, CLCF1, AGPS, RBM28, SLCO5A1, DPYS, PRKAR1A, RDH12, CDKN1C, TNNI2, FSHR, ORC1, SRD5A3, AARS1, TAF2, IL1RAPL1, FGF23, HYLS1, BMPR1A, PLP1, HACD1, NDUFV2, BPNT2, PHF8, TMEM70,
L2HGDH, LRP4, CYP2R1, MT-ND6, NDUFAF4, IL11RA, ADAMTS10, IL17RD, MAP2K1, MATR3, SLC26A4, MECP2, C2CD3, PTH1R, MBD5, LRP5, ZFPM2, HCCS, PPM1B, ATM, ANKRD11, ATP7A, IBA57, MRPS16, TSEN34,
MUC1, ELAC2, CYP1B1, ADAMTSL2, GMPPB, AGRN, RPE65, NSMF, TET2, NHP2, YARS1, UFD1, PEX3, BRAF, CHD7, MTHFR, FOXE1, PTHLH, COMP, MYOT, ACTG2, PHGDH, ATR, MAPT, JAK2,
RAB18, MEIS2, SYN1, TG, ZNF423, IFT43, COL2A1, F2, TRIP11, KLLN, SDHC, CHUK, HDAC9, CLPP, AGGF1, DNAAF19, HES7, TNFRSF1A, SGCB, TNFRSF11B, LRP2, DLX3, PCNA, PFKM, EMD,
VANGL2, REEP1, MT-TL1, LFNG, VPS37A, NOG, DNAAF11, CUL7, CD79B, CD96, DNAJB2, B4GALT1, ICOS, SOX11, TWIST2, TBCE, IFT122, EXT1, PDK3, PEX26, PAX9, DSE, C12orf57, AP4E1, SEC63,
FCGR3A, F7, KNL1, SLC2A10, HSPB1, LAMB1, SP7, BCAP31, DDC, CLCN5, CCDC22, RFC2, UROS, MESP2, PCNT, MT-TS2, ADAT3, RELN, SLCO2A1, MRPS22, GJB4, SCN1A, CFAP418, COQ8A, PSAT1,
GUSB, ELP1, CPT2, SLC39A13, EYA1, PDHA1, ARFGEF2, ZBTB16, ARID1B, PHC1, CYBA, PRICKLE2, COL10A1, ADCY5, LMNA, GLUL, GSC, C19orf12, STUB1, BRCA2, RAB3GAP1, PHYH, WT1, ZBTB18, CISD2,
NAGLU, CHMP1A, DPP6, FNBP4, MT-ND4, CDIN1, ANTXR1, ZDHHC15, TCIRG1, CD79A, AGXT, ABCC9, ANKH, MBTPS2, KCNA1, GNPTAB, GLA, PHF21A, DIS3L2, LEMD3, SQSTM1, HSPG2, BBS5, NDN, TMCO1,
HDAC4, FANCA, TRMT10A, SUMF1, ELN, MGAT2, BAZ1B, FAH, PTPN22, SYNGAP1, ITGA6, SEMA3E, TCF4, C1R, NDRG1, SEMA5A, CITED2, DPAGT1, AVP, UBA1, NF1, OBSL1, IER3IP1, MYCN, NFKB2,
MPZ, B3GAT3, FUZ, BMP2, KCNT1, TBX22, PROK2, FAS, TACR3, SPTLC2, H19, NOTCH3, CNTNAP1, PPT1, TRHR, ROR2, MYD88, PQBP1, IFT140, ARL6, PAX6, SF3B4, FGA, KMT2A, SATB2,
STT3B, SLC52A2, WNT5A, MMACHC, LPIN2, DNAJB6, HEPACAM, MAN2B1, RSPH1, ARVCF, P3H1, NT5C2, HBA2, NHS, NECTIN4, AMPD2, STIM1, F8, ASPM, MTMR2, FIG4, CTSA, ACVRL1, RNU4ATAC, LTBP4,
GARS1, WDR35, DLG3, CALR, MOCS1, MYH7, SPRED1, RNASET2, COQ9, GPSM2, FTO, CAV1, ARNT2, KPTN, WWOX, RTN2, GOSR2, RNASEH2C, POMK, VAMP1, VWF, TERT, UMPS, SDHA, LZTFL1,
SLC37A4, RPGRIP1, SLC35A2, PHEX, CANT1, SC5D, TGFB3, ARHGAP31, TP53, RAD21, HOXD13, RAG2, SKI, XPA, PLG, LRPPRC, ACAN, ZSWIM6, FLII, HIRA, PRTN3, NSD2, WDR62, POF1B, NAA10,
USB1, GATA6, SP110, HSD17B4, CTSK, DUX4, DNASE1L3, RAB7A, ADNP, RAI1, PROKR2, SH2B3, MIF, POLG, MGME1, LHX1, GPC4, PMS2, BRWD3, ZFYVE27, CRTAP, PLOD1, SLC52A3, ADA2, CTDP1,
ALX3, MTM1, SHOC2, NPR2, ERCC4, YARS2, WDR19, GNPTG, LRBA, CLP1, ADAMTSL4, ADA, KISS1R, BAG3, GMPPA, HDAC6, MT-ND5, SLC16A2, COL3A1, RMRP, SLC3A1, DCHS1, LMBR1, GJB2, MDM2,
COL12A1, IFT27, FRG1, HFE, LIMK1, TPO, MNX1, YWHAE, TULP1, PRPS1, PTCH1, BCOR, MAFB, MEOX1, PEX6, AKT2, ARID1A, PAPSS2, WRN, LRAT, CUL4B, CC2D2A, SLC20A2, DMD, WNK1,
EIF4A3, ANO10, NEK1, TRAPPC2, GDNF, PDE4D, SIX5, FMR1, MT-TS1, TAF15, NEXMIF, GNAQ, RAB3GAP2, FAM20A, HOXA13, PAX3, TBC1D7, AIP, G6PC3, NRAS, NPHP4, AAAS, RPS19, VANGL1, RXYLT1,
DDX59, PLEKHG5, GBE1, LAMA2, MUSK, EHMT1, KAT6B, TBX1, IGBP1, SMARCAD1, MPLKIP, FXN, GNPAT, PEX13, KIF22, ABCA12, GNE, ABCC8, ZDHHC9, JAG1, RECQL4, BBIP1, FANCC, PEX16, DNAI1,
SUCLA2, SH2B1, FLVCR1, TYR, EDAR, APC, ROBO3, LAMB3, FRAS1, MYH8, MS4A1, MED12, GLYCTK, RAB33B, WRAP53, KMT2D, AP2S1, CAV3, SNX10, POLE, PIGV, HHAT, SUFU, BBS7, ACE,
CTCF, NDUFB9, CHEK2, MYL2, ZNF469, CCNQ, FGG, DUOXA2, GNS, PIP5K1C, AIMP1, SETD5, LCA5, PMM2, SLC2A2, TTI2, VLDLR, FKTN, POMP, DNMT3A, DCAF8, GHR, KRT5, B3GALT6, GJC2,
CDC6, FGFR1, VSX1, DUSP6, SGCG, VPS13A, FOXF1, PEX5, CD81, EHHADH, CDH3, GJA5, TWIST1, TNNT1, CFI, AHDC1, ALX4, AUH, MED17, SHROOM4, NLRP12, NOP10, ERCC1, EOGT, GJB3,
THOC6, CYB5R3, FGFR2, MMP13, LHX3, FAT4, EGR2, SNAP29, CASK, GAD1, GDF1, POR, SPAG1, SPTAN1, SLC34A3, HNF1B, CHRNG, CHKB, FBXO7, ENG, FGD1, G6PC1, ATL3, PYCR1, POMGNT2,
MSX2, B2M, WDPCP, DYNC2I2, KIAA0319L, BBS12, FOS, SELENON, TTPA, GDF6, FUCA1, ACTG1, TUBA8, GNB4, SNAI2, SOX2, MMP14, UPF3B, MARS2, NDUFV1, DHFR, RPL26, CHST3, RTEL1, MYH3,
TMEM138, NDUFS1, FERMT1, SLC17A5, FGF17, CHRNE, FGD4, USP9X, GRIA3, ACO2, LITAF, IKBKG, VIPAS39, ECE1, KCTD7, UNC119, SLC9A6, ARL13B, HYCC1, CCR6, ABCG5, EFNB1, HARS2, ACTB, HOXD10,
PRKACA, DMP1, CRB1, ATP2A2, CD247, CTNS, PIGA, PGAP2, MALT1, CRBN, WNT10B, B3GNT1, FREM1, IRF5, SDCCAG8, RPS17, LARGE1, COMT, FKBP10, FBXO38, C4A, TARS2, TMEM165, F9, SDHB,
SERPINF2, DHCR24, ALX1, RNF216, HK1, ARMC5, STRADA, IFT172, CDAN1, KDM6A, TNFSF12, HUWE1, IHH, SOST, DPM2, VCP, STING1, TUBG1, CHRM3, KARS1, RAF1, POLR1C, SDHD, SOX10, IYD,
NKX3-2, RSPH4A, PTDSS1, RB1, MIR17HG, DPYD, DCTN1, ZBTB20, FAM20C, SNX3, NFIX, NKX2-5, ARSL, RPS29, SBDS, BMS1, PLA2G6, SPART, AXIN2, ARSB, GNAS, SLC12A6, OCRL, TNFRSF13C, FLRT3,
CEP41, A2ML1, CREBBP, CAMKMT, FGF8, NHEJ1, MMP9, PDGFB, TCTN1, GCDH, KCNJ1, FGFR3, HINT1, PRKCSH, HESX1, HSF4, FANCL, ACOX1, TRIM2, LARP7, ORC4, WFS1, SALL4, EXT2, COL1A1,
DNAAF4, TUBB, TYROBP, DNAAF3, CACNA1C, EPG5, HAMP, DOLK, KIF5C, ALPL, DES, PDHX, COLEC11, NCF2, NHERF1, ALDOA, COL11A2, RIT1, IFIH1, BICD2, SULF1, RYR1, NEB, RIN2, INPP5E,
GLRB, NECTIN1, SGCD, TUBB3, SMARCE1, DEAF1, TRAPPC11, ABCC6, CTC1, GTF2H5, FAM111A, MKKS, PLEKHM1, TTN, RBM10, TYK2, CYP27B1, RBCK1, IFT80, RPS6KA3, DOK7, OTX2, GJA1, ABCB7, INVS,
PLCG2, COL6A3, PNPLA6, DYNC2H1, GBA2, SCARF2, SGSH, ITCH, TMEM237, CTNND2, IL21R, EFEMP2, COL4A1, KCNAB2, B4GALNT1, PORCN, RPGR, HIBCH, RSPH9, SH3TC2, NDUFS2, INF2, DNAAF2, FKRP, TSHR,
MCM4
